GO0031434 mitogen activated protein kinase kinase binding
Mus musculus, miEAA, miRWalk GO mature

microRNAs (13):
mmu-miR-17-5p, mmu-miR-30e-5p, mmu-miR-297a-5p, mmu-miR-223-3p, mmu-miR-15a-5p, mmu-miR-340-5p, mmu-miR-149-5p, mmu-miR-7b-5p, mmu-miR-19b-3p, mmu-miR-181a-5p, mmu-miR-324-3p, mmu-let-7b-5p, mmu-miR-541-5p
